Organism: Homo sapiens
Source: miEAA, NPInter mature

microRNAs (11):
- hsa-miR-1226-3p
- hsa-miR-326
- hsa-miR-335-3p
- hsa-miR-488-3p
- hsa-miR-493-3p
- hsa-miR-503-3p
- hsa-miR-518a-3p
- hsa-miR-527
- hsa-miR-551b-5p
- hsa-miR-590-3p
- hsa-miR-93-3p

microRNA set: KIAA1671
